Tat protein binding
Mus musculus, miEAA, miRPathDB GO Molecular function mature

microRNAs (3):
mmu-miR-206-3p mmu-miR-1a-3p mmu-miR-222-3p
